Human alphaherpesvirus 3 DNA packaging terminase subunit 1 (gene: ORF42)
Homo sapiens, Enrichr library Virus-Host PPI P-HIPSTer 2020

Set type: human proteins that interact, or are predicted to interact, with a virus or viral protein
Resource: http://phipster.org/

Genes (13):
- SRC (SRC proto-oncogene, non-receptor tyrosine kinase)
- YWHAZ (tyrosine 3-monooxygenase/tryptophan 5-monooxygenase activation protein zeta)
- YWHAE (tyrosine 3-monooxygenase/tryptophan 5-monooxygenase activation protein epsilon)
- STAT1 (signal transducer and activator of transcription 1)
- YWHAH (tyrosine 3-monooxygenase/tryptophan 5-monooxygenase activation protein eta)
- YWHAG (tyrosine 3-monooxygenase/tryptophan 5-monooxygenase activation protein gamma)
- GRB2 (growth factor receptor bound protein 2)
- CTNNB1 (catenin beta 1)
- SFN (stratifin)
- YWHAQ (tyrosine 3-monooxygenase/tryptophan 5-monooxygenase activation protein theta)
- BRCA1 (BRCA1 DNA repair associated)
- STAT3 (signal transducer and activator of transcription 3)
- YWHAB (tyrosine 3-monooxygenase/tryptophan 5-monooxygenase activation protein beta)
